Organism: Mus musculus
Source: miEAA, NPInter mature

microRNAs (1):
- mmu-miR-295-3p

microRNA set: Scnn1a
